Compound: PD226908
Species: Homo sapiens
Database: Probes & Drugs

Targets (4):
- HPGD (15-hydroxyprostaglandin dehydrogenase): biochemical pActivity 4.85
- ALDH1A1 (aldehyde dehydrogenase 1 family member A1): biochemical pActivity 4.42
- L3MBTL1 (L3MBTL histone methyl-lysine binding protein 1): biochemical pActivity 5.5
- SKA: biochemical pActivity 6.12
